Gene set: Dubowitz syndrome
Species: Homo sapiens
Database: Enrichr library Rare Diseases AutoRIF Gene Lists
Set type: genes associated with a disease
Resource: https://amp.pharm.mssm.edu/geneshot/

Genes (22):
STAT3, PLXNA1, C3, GRHL2, MSN, USB1, BPTF, SCT, UBE3B, ACTB, LIG4, TBC1D24, NSUN2, PCNT, ACTC1, OBSL1, MYC, CUL7, ACTG1, MAF, FAS, PRKAR1A
